Organism: Saccharomyces cerevisiae
Source: YeastEnrichr library GO Biological Process 2018
Set type: genes annotated to a Gene Ontology biological process

Genes (18):
- POL2 (DNA polymerase epsilon catalytic subunit)
- STH1 (RSC chromatin remodeling complex ATPase subunit STH1)
- OGG1 (8-oxoguanine glycosylase OGG1)
- PAP2 (non-canonical poly(A) polymerase PAP2)
- RAD27 (multifunctional nuclease RAD27)
- APN2 (DNA-(apurinic or apyrimidinic site) lyase APN2)
- MAG1 (DNA-3-methyladenine glycosylase II)
- NTG2 (bifunctional N-glycosylase/AP lyase NTG2)
- RAD14 (DNA repair protein RAD14)
- POL31 (DNA-directed DNA polymerase delta subunit POL31)
- NTG1 (bifunctional N-glycosylase/AP lyase NTG1)
- CDC9 (DNA ligase (ATP) CDC9)
- RAD50 (MRX complex DNA-binding subunit)
- XRS2 (Xrs2p)
- POL32 (DNA polymerase delta subunit POL32)
- MRE11 (MRX complex nuclease subunit)
- APN1 (DNA-(apurinic or apyrimidinic site) lyase APN1)
- POL3 (DNA-directed DNA polymerase delta POL3)

Gene list: base-excision repair (GO:0006284)
